Disease: Nodular glomerulosclerosis
Species: Homo sapiens
Database: DisGeNET, all sources
UMLS: C0017667
Class: Disease or Syndrome

Score 0.3 or more (41):
ACE, VEGFA, AGT, ALB, FN1, NOS3, ACE2, AXL, CDKN1A, COL4A1, GAS6, INS, KDR, KLK1, LEPR, MDK, NFE2L2, SERPINE1, PON1, PPARG, PRKCE, RELA, CCL2, SOD2, TGFB1,
TGFBI, TGFBR2, TNFAIP1, VDAC1, VDAC2, AOC3, ADIPOQ, ELMO1, MFN2, TXNIP, TINAG, CNDP2, ALPK1, CNDP1, DGKH, MIR145

Score below 0.1, mostly text-mined (18):
- SLC2A1 (solute carrier family 2 member 1)
- ANGPT1 (angiopoietin 1)
- APRT (adenine phosphoribosyltransferase)
- CD36 (CD36 molecule (CD36 blood group))
- CD59 (CD59 molecule (CD59 blood group))
- FABP4 (fatty acid binding protein 4)
- SLC29A2 (solute carrier family 29 member 2)
- IGF1 (insulin like growth factor 1)
- MFAP1 (microfibril associated protein 1)
- PDK1 (pyruvate dehydrogenase kinase 1)
- REN (renin)
- APOL1 (apolipoprotein L1)
- RAPGEF5 (Rap guanine nucleotide exchange factor 5)
- SIRT1 (sirtuin 1)
- ANGPTL2 (angiopoietin like 2)
- LRG1 (leucine rich alpha-2-glycoprotein 1)
- MIR146A (microRNA 146a)
- CCR2 (C-C motif chemokine receptor 2)
